MP:0008335 decreased gonadotroph cell number
Mus musculus, Enrichr library MGI Mammalian Phenotype 2017

Set type: genes associated with a phenotype

Genes (9):
Pitx1, Smpd3, Wnt4, Nsmf, Lhx4, Irs2, Lhx3, Drd2, Otx2
